# Metabolic syndrome (bivariate traits)

Organism: Homo sapiens
Source: Harmonizome dataset GWAS Catalog SNP-Phenotype Associations
Set type: phenotype
Association: gene-phenotype associations by manual GWAS curation
Measurement: genetic association by data aggregation from genome-wide association and other genetic association studies

Genes (8):
- CETP (cholesteryl ester transfer protein)
- LPL (lipoprotein lipase)
- BUD13 (BUD13 spliceosome associated protein)
- LOC102724766
- ZPR1 (ZPR1 zinc finger)
- LOC157273 (uncharacterized LOC157273)
- ABCB11 (ATP binding cassette subfamily B member 11)
- TFAP2B (transcription factor AP-2 beta)

Link: https://www.ebi.ac.uk/gwas/search?query=Metabolic syndrome (bivariate traits)
